Organism: Homo sapiens
Source: Enrichr library Rare Diseases AutoRIF Gene Lists
Set type: genes associated with a disease
Resource: https://amp.pharm.mssm.edu/geneshot/

Genes (109):
- NR3C1 (nuclear receptor subfamily 3 group C member 1)
- POR (cytochrome p450 oxidoreductase)
- TRH (thyrotropin releasing hormone)
- MC2R (melanocortin 2 receptor)
- CRHR2 (corticotropin releasing hormone receptor 2)
- UCN (urocortin)
- HP (haptoglobin)
- PDCD1 (programmed cell death 1)
- PRKN (parkin RBR E3 ubiquitin protein ligase)
- CYP19A1 (cytochrome P450 family 19 subfamily A member 1)
- GHRHR (growth hormone releasing hormone receptor)
- KIN (Kin17 DNA and RNA binding protein)
- SCD (stearoyl-CoA desaturase)
- PITX1 (paired like homeodomain 1)
- CRP (C-reactive protein)
- MC3R (melanocortin 3 receptor)
- CTLA4 (cytotoxic T-lymphocyte associated protein 4)
- APOE (apolipoprotein E)
- SHBG (sex hormone binding globulin)
- HES1 (hes family bHLH transcription factor 1)
- HLA-A (major histocompatibility complex, class I, A)
- CYP11A1 (cytochrome P450 family 11 subfamily A member 1)
- REN (renin)
- SF1 (splicing factor 1)
- CD36 (CD36 molecule (CD36 blood group))
- KLHL27 (kelch like family member 27)
- FST (follistatin)
- AAAS (aladin WD repeat nucleoporin)
- CD4 (CD4 molecule)
- LHX3 (LIM homeobox 3)
- CRHR1 (corticotropin releasing hormone receptor 1)
- C4B (complement C4B (Chido/Rodgers blood group))
- AVP (arginine vasopressin)
- MSC (musculin)
- PITX2 (paired like homeodomain 2)
- SP7 (Sp7 transcription factor)
- PROP1 (PROP paired-like homeobox 1)
- IGSF1 (immunoglobulin superfamily member 1)
- TBX19 (T-box transcription factor 19)
- HLA-B (major histocompatibility complex, class I, B)
- SST (somatostatin)
- TNF (tumor necrosis factor)
- AGA (aspartylglucosaminidase)
- CD14 (CD14 molecule)
- STAR (steroidogenic acute regulatory protein)
- GLI2 (GLI family zinc finger 2)
- PCNA (proliferating cell nuclear antigen)
- ANG (angiogenin)
- HSD3B2 (hydroxy-delta-5-steroid dehydrogenase, 3 beta- and steroid delta-isomerase 2)
- BDNF (brain derived neurotrophic factor)
- HSD11B1 (hydroxysteroid 11-beta dehydrogenase 1)
- GAN (gigaxonin)
- NR0B1 (nuclear receptor subfamily 0 group B member 1)
- BCR (BCR activator of RhoGEF and GTPase)
- IGHD (immunoglobulin heavy constant delta)
- SCARB1 (scavenger receptor class B member 1)
- TST (thiosulfate sulfurtransferase)
- TG (thyroglobulin)
- MRAP (melanocortin 2 receptor accessory protein)
- POMC (proopiomelanocortin)
- CRH (corticotropin releasing hormone)
- GH1 (growth hormone 1)
- PIP (prolactin induced protein)
- MC4R (melanocortin 4 receptor)
- HSD11B2 (hydroxysteroid 11-beta dehydrogenase 2)
- GHRH (growth hormone releasing hormone)
- LHX4 (LIM homeobox 4)
- CYP21A2 (cytochrome P450 family 21 subfamily A member 2)
- SRD5A2 (steroid 5 alpha-reductase 2)
- PRL (prolactin)
- DR1 (down-regulator of transcription 1)
- CGA (glycoprotein hormones, alpha polypeptide)
- CA2 (carbonic anhydrase 2)
- POLE (DNA polymerase epsilon, catalytic subunit)
- HSD17B2 (hydroxysteroid 17-beta dehydrogenase 2)
- CETP (cholesteryl ester transfer protein)
- CBLIF (cobalamin binding intrinsic factor)
- IGF1 (insulin like growth factor 1)
- NFKB2 (nuclear factor kappa B subunit 2)
- OTX2 (orthodenticle homeobox 2)
- CYP11B1 (cytochrome P450 family 11 subfamily B member 1)
- NNT (nicotinamide nucleotide transhydrogenase)
- MC5R (melanocortin 5 receptor)
- CYP21A1P (cytochrome P450 family 21 subfamily A member 1, pseudogene)
- TYR (tyrosinase)
- CYP17A1 (cytochrome P450 family 17 subfamily A member 1)
- G6PD (glucose-6-phosphate dehydrogenase)
- FOS (Fos proto-oncogene, AP-1 transcription factor subunit)
- POU1F1 (POU class 1 homeobox 1)
- PTH (parathyroid hormone)
- SLC6A4 (solute carrier family 6 member 4)
- MCM4 (minichromosome maintenance complex component 4)
- CA1 (carbonic anhydrase 1)
- ARC (activity regulated cytoskeleton associated protein)
- AMH (anti-Mullerian hormone)
- SOX2 (SRY-box transcription factor 2)
- MRAP2 (melanocortin 2 receptor accessory protein 2)
- NOS1 (nitric oxide synthase 1)
- LCT (lactase)
- PTGS2 (prostaglandin-endoperoxide synthase 2)
- CORT (cortistatin)
- HESX1 (HESX homeobox 1)
- SRY (sex determining region Y)
- MC1R (melanocortin 1 receptor)
- LIF (LIF interleukin 6 family cytokine)
- IGFBP3 (insulin like growth factor binding protein 3)
- CYP11B2 (cytochrome P450 family 11 subfamily B member 2)
- STH (saitohin)
- SOX3 (SRY-box transcription factor 3)

Gene set: ACTH deficiency
